Organism: Homo sapiens
Source: DSigDB
Evidence: ChEMBL activity

Targets (3):
- PPARA (peroxisome proliferator activated receptor alpha)
- JUN (Jun proto-oncogene, AP-1 transcription factor subunit)
- CYP2C9 (cytochrome P450 family 2 subfamily C member 9): AC50 6309.57 nM; Potency 6309.6 nM

Compound: gemfibrozil
